Organism: Mus musculus
Source: miEAA, GO Annotations indirect mature

microRNAs (20):
mmu-miR-10a-3p, mmu-miR-1195, mmu-miR-1199-5p, mmu-miR-129-1-3p, mmu-miR-129-2-3p, mmu-miR-134-5p, mmu-miR-181a-5p, mmu-miR-27a-5p, mmu-miR-3064-5p, mmu-miR-3074-2-3p, mmu-miR-3085-3p, mmu-miR-3087-3p, mmu-miR-3089-5p, mmu-miR-340-5p, mmu-miR-3470a, mmu-miR-362-5p, mmu-miR-380-3p, mmu-miR-7a-5p, mmu-miR-7b-5p, mmu-miR-9-5p

microRNA set: secretory granule organization (GO:0033363)
